Organism: Mus musculus
Source: Enrichr library MGI Mammalian Phenotype 2017
Set type: genes associated with a phenotype

Genes (9):
- Dmd (dystrophin, muscular dystrophy)
- Gja1 (gap junction protein, alpha 1)
- Gja5 (gap junction protein, alpha 5)
- Hopx (HOP homeobox)
- Ighmbp2 (immunoglobulin mu DNA binding protein 2)
- Lmna (lamin A)
- Scn5a (sodium channel, voltage-gated, type V, alpha)
- Slc2a8 (solute carrier family 2, (facilitated glucose transporter), member 8)
- Tbx5 (T-box 5)

Gene list: MP:0004071 prolonged P wave
